Curated Gene Ontology annotations of one organism
Evidence codes: EXP inferred from experiment; IDA direct assay; IMP mutant phenotype; IPI physical interaction; ISS sequence or structural similarity

(3S,4R)-3,4-dihydroxycyclohexa-1,5-diene-1,4-dicarboxylate dehydrogenase activity (molecular function, GO:0047120)
- tphB (1,2-dihydroxy-3,5-cyclohexadiene-1,4-dicarboxylate dehydrogenase): enables, ISS

2-aminomuconate deaminase activity (molecular function, GO:0050540)
- cnbH (2-amino-5-chloromuconic acid deaminase): enables, EXP PMID:16517619

2-pyrone-4,6-dicarboxylate lactonase activity (molecular function, GO:0047554)
- pmdD (2-pyrone-4,6-dicarbaxylate hydrolase): enables, EXP PMID:7142106; enables, ISS; enables, IMP PMID:20952641

3-hydroxybenzoate 4-monooxygenase activity (molecular function, GO:0018668)
- mobA (3-hydroxybenzoate 4-monooxygenase): enables, IDA PMID:18417078

3-oxosteroid 1-dehydrogenase activity (molecular function, GO:0047571)
- Q06401 (3-oxosteroid 1-dehydrogenase): enables, ISS
- Q59327 (3-oxo-5-alpha-steroid 4-dehydrogenase): enables, IDA PMID:8655514

FAD binding (molecular function, GO:0071949)
- mobA: enables, IDA PMID:18417078

L-aspartate:2-oxoglutarate transaminase activity (molecular function, GO:0004069)
- asD (Bifunctional aspartate aminotransferase and L-aspartate beta-decarboxylase): enables, ISS

aspartate 4-decarboxylase activity (molecular function, GO:0047688)
- asD: enables, IDA PMID:19368885

cyclohexanol dehydrogenase activity (molecular function, GO:0018460)
- cpnA (Cyclopentanol dehydrogenase): enables, EXP PMID:12588297

cyclopentanol dehydrogenase activity (molecular function, GO:0055041)
- cpnA: enables, ISS

hydrolase activity, acting on carbon-nitrogen (but not peptide) bonds (molecular function, GO:0016810)
- cnbZ (2-amino-5-chloromuconate deaminase): enables, IDA PMID:16517619; enables, IDA PMID:17259310

identical protein binding (molecular function, GO:0042802)
- asD: enables, IPI with UniProtKB:Q93QX0 PMID:19368885

protein homodimerization activity (molecular function, GO:0042803)
- mobA: enables, IDA PMID:18417078

plasma membrane (cellular component, GO:0005886)
- Q06401: located in, IDA PMID:1657885

3,4-dihydroxybenzoate catabolic process (biological process, GO:0019619)
- pmdD: involved in, IMP PMID:20952641

alanine biosynthetic process (biological process, GO:0006523)
- asD: involved in, IDA PMID:19368885

aspartate metabolic process (biological process, GO:0006531)
- asD: involved in, IDA PMID:19368885

phthalate metabolic process (biological process, GO:0018963)
- tphB: involved in, ISS

steroid catabolic process (biological process, GO:0006706)
- Q59327: involved in, IDA PMID:8655514
- tesE (2-hydroxyhexa-2,4-dienoate hydratase): involved in, IDA PMID:1615114

steroid metabolic process (biological process, GO:0008202)
- Q06401: involved in, IDA PMID:1657885

Organism: Comamonas testosteroni
